Entorhinal area, lateral part, layer 1
Mus musculus (genes given as human orthologs), Harmonizome dataset Allen Brain Atlas Adult Mouse Brain Tissue Gene Expression Profiles

Set type: tissue
Association: gene-tissue associations by differential expression of gene across tissues
Measurement: gene expression by in situ hybridization

High expression (1643):
GPR61, MOB1A, KCNN4, CBX3, MAF1, MYL6, DSTYK, CEP250, SCN4A, PDE6D, PQBP1, NOP56, PTPN23, HACD1, DNAJA3, GMIP, PRPF6, DPM2, TAF9, RIOX2, SEC16A, DR1, KIF2B, DHX36, C16orf96,
BOP1, SOX12, FBXL5, IRGC, SNAPC1, STARD7, KPNB1, BARX2, PTPN14, METRNL, CENPC, KDELR1, GORASP1, SLC2A4, ZNF449, H2AC25, APEX1, ZBTB40, CENPB, C12orf42, PGCKA1, MCRIP2, RBFOX2, UTP14A, GTF3C1,
EMC4, TBC1D10B, TGFB3, CTDSP2, OSGIN2, MED24, ANGPT2, TM9SF3, IL2RB, EPHA3, ARSA, LLGL2, FBH1, DIS3L2, DNAJB12, ATP5IF1, LIMA1, FKBP6, CETN3, AGTR1, DHX32, PDE11A, GOPC, DOHH, PBX2,
RARG, SIGLEC9, PFKFB2, PRRC2B, PTRH2, RSPO2, MACO1, XPO7, GON4L, FUCA2, ZNF236, ODR4, SNX12, NOL11, DNASE2B, TMEM245, RCSD1, SENP8, CLIP2, TMEM38A, DCT, AKIRIN1, PSMD3, EIF2AK4, HHIPL2,
DNAJC28, PALM2AKAP2, FBXW2, PSMD2, ADCY3, HM13, C8orf34, RING1, MRPS33, PCDHA12, DARS2, MUCL3, FGD2, NEIL1, ANKEF1, MAPK14, CCDC22, GALM, MDH1, EPG5, NYAP1, SLC26A2, MDFIC, HNRNPUL2, EMC2,
ATG12, COPZ2, BRD9, NEDD8, RICTOR, ZMAT2, ARHGEF9, CDCA2, PRSS22, AP3M1, MEA1, RNF10, MSC, COPE, SLC35A1, TP53I11, THRA, PXMP2, MTFP1, OLFML2B, ZNF277, GJB2, CDK5RAP3, NCOA2, FEM1A,
DOCK3, MVP, STN1, RPS24, CHRD, CREB3, TERF1, HOOK2, PCDHGA12, SHMT1, NAA15, KIF27, TRIM25, MMADHC, SHTN1, SLC38A7, FTSJ3, PREP, CIMAP1D, ETFDH, UIMC1, TPM3, SRP14, SP7, PAICS,
RP2, FBRS, ABCA8, DRP2, KRT79, SUCNR1, RHBDL3, TMLHE, PPP2R1A, ESS2, MICU2, HSD17B10, TRMT1, MAP2K4, B4GALNT3, BMAL1, SIX1, MMP3, TCEAL6, UBE2Q1, ZC3H12A, ARID5A, MRPL36, MSL2, ZNF771,
IGFBPL1, BCDIN3D, ERF, MMS19, FBXL6, ING2, POU2AF3, LHFPL1, DMWD, GRPR, PRKCZ, SSTR1, PRKAG2, NDEL1, CCDC148, ZNF648, GSK3B, HSD3B7, NUDT21, CCDC137, PIM2, EPS8L3, ANKRD26, ATP13A3, TEX38,
ZBTB7B, ETS1, CENPT, DENND1A, MAPRE1, NVL, TRIM24, PDIA6, COMMD10, ANAPC13, A1CF, PDE4A, PRLHR, PRKAA2, UBA2, DCN, SLC52A2, GIMAP4, OLFML3, MAFF, DSC3, ARFGAP3, USP10, ZNF512B, RPUSD4,
NLN, EIF2B1, B3GALT4, PADI6, TRPC5, GSTK1, PDK1, NR4A2, KANSL1L, RXRB, LHX2, PLBD1, KRI1, SLC17A4, PPOX, AP3B1, LETM2, DHX37, PPP4R3B, SNAPC4, PAX9, CLRN3, TFIP11, MRPL44, CREM,
PKIG, HSPA14, FSD2, TUSC1, SBF1, VPS41, MREG, CDKN2D, CMBL, MPV17, MEP1A, NUB1, PPP1R1A, SH3BP1, ADRM1, ZNF652, NTF3, LEMD2, HDAC11, GPC3, PKM, ANKRD10, RNF166, MTCL3, ENSA,
WAC, BCL2L11, DAP3, MPG, MDK, BID, FGL1, FBXO22, SLC25A44, USP15, GPR45, ZSWIM8, CSTF3, ADGRG2, CAVIN2, ASGR1, GPN1, ZNF239, SELENOT, SSNA1, SAMD4B, RARS2, SLC19A2, TRAF7, WDR18,
UGP2, MAN2A1, MAMDC2, MRPS31, OMG, SRGAP3, RAB27A, BLTP3B, CORO1A, TMEM218, ANAPC16, TBC1D19, CCDC59, ZBTB18, SOX18, NGRN, YPEL1, OSBPL10, GLE1, CACNA1E, TRAM2, TAS2R40, MRPL27, SCLY, FAM53A,
SLC44A3, ADGRB1, PRRX1, NME4, ZBTB34, CBR1, ECSCR, TMEM247, STAMBP, UEVLD, SLC4A10, RNF146, DPM1, ABHD16A, EIF3G, LMX1B, CALHM4, PATZ1, UCHL1, UNC5D, ATP2A2, RAB4B, E2F4, BKGD, REXO2,
RBCK1, MGST3, WSB1, ZDHHC5, SPNS2, JAG2, MAN1B1, OSBP, IFNGR1, RNF25, ATG16L1, PTDSS2, GCC2, IDH3A, GMPR2, RIMOC1, APOM, CFAP20, MYH11, POC1A, LAT2, LARP1, NTMT1, GATB, NEURL4,
GSTM2, NMUR1, ARFGEF3, ENTR1, MDC1, TPI1, NEIL3, DPF2, VAMP4, TSC22D2, DIABLO, GLI3, SPTLC1, RTP4, IFT38, BCL2L1, SF3A1, KIF22, CRTAP, LIM2, SMARCC2, SIRT3, ARID4B, PIK3AP1, TNXB,
SLC34A2, TPP1, SOX6, DOK2, SPPL3, ZFP82, ANKRD46, PAM, PCDHB14, TPX2, PRNP, SEC22A, SOCS2, DZIP1L, USP19, FCMR, IL16, SPRYD4, SMARCE1, GOLM2, WDR74, AUP1, CDH2, TBXT, SLC12A7,
HNRNPD, TMEM144, ARNT2, NFU1, PRDM10, HPS4, RAB39A, PSPH, KCNC4, XRCC1, FAM135B, PAPOLG, UBL4B, EPC1, USP20, BIRC6, FAM124A, DOLPP1, CYB561, SLC26A8, LILRA5, SLC2A3, KIF15, FAM219B, YJU2,
RHOBTB2, NAPA, CEP170B, MICAL1, WDFY3, ADPGK, ASTL, MCPH1, ZNF346, ACTC1, ZC3H11A, VCP, USP27X, KRT23, CD40LG, PRKN, RNF130, NUDT3, THOC3, MYO5A, C11orf58, NANS, ODAPH, XDH, GCK,
RAB7A, UNCX, EPHA6, TMEM177, PCBD2, CLDN6, MTMR6, TMEM165, FBXO45, PSMA5, SIX3, ELMOD2, HSD3B1, TRPS1, CLN6, ERCC1, SGTB, USP30, KCTD14, WIPI2, ZNF319, TNNI3, PHF23, PALS1, TWSG1,
FSTL3, PODN, TRIR, SLF2, CHST9, ENOPH1, FZD3, CDH10, EIF2B2, LANCL1, MRPL57, ZNG1A, UCMA, GNPNAT1, WDR12, YIPF5, SSH1, ERICH3, CCNY, MCRS1, HAX1, KRT82, AASDH, KPNA1, TMEM170A,
ALAS1, CNIH4, CTSA, GALNT11, LTF, MKLN1, TENM4, ASF1B, IL27, SLC6A7, TIMM22, MFGE8, MTA3, RRP7A, CEP152, CD2BP2, TRUB2, PSMA1, FBXL9P, DIO3, XPOT, DTX3, TICRR, BAG5, PTK7,
JUNB, CASTOR1, PYGO2, MYO3B, USP7, TWF2, ADAMTS12, DRC4, E2F2, CEACAM1, ZFP92, HOXD1, FAM167B, WDSUB1, PIAS4, ABHD16B, MCU, TTC5, ARHGDIA, ATP6V1C1, STX11, RPS7, BEND7, VAMP8, TOMM34,
CNBD2, EMCN, WIPF1, CDH20, MANBAL, SPMIP3, FSHB, ABHD6, EPPK1, SYS1, CHURC1, TIMM17B, CXXC5, DHDH, MSTN, RRP12, PARP3, PHF10, LCLAT1, QTRT1, NPM2, MAPK7, SLC71A2, PPP1R12A, OLIG2,
XKR7, SH3BP4, KCNJ9, PODNL1, IL2RG, SEPHS2, EML6, G2E3, VARS2, RASEF, NAGA, NCAN, GLB1L2, CASP3, RAB43, MINDY2, LUZP2, ATG10, PPP2CA, KHDRBS1, HACD4, COX16, NCAM2, ZBTB48, GALNT18,
CNGA2, FBXO6, ARFIP2, CHP1, SAA1, FKBP15, CCDC182, GATA6, PDE4B, PPM1D, FOXG1, LMNB2, AGAP1, CLCN2, VILL, PLA2G4B, TRAPPC6B, HTR4, GABPB1, FIMP1, PCSK7, RAD54L, PLPP6, TIAM1, EIF3B,
UBN1, ZC2HC1A, TMC6, CAPN5, MYBBP1A, GDF9, FGR, ZNF281, RHBDF1, PTGIS, ZMYND19, MARK2, LARP6, SLC25A11, SALL1, NFIL3, CPT1C, ARHGAP17, RNF144B, MLIP, CRELD1, MYOG, SUSD3, DCAF7, PPP1R15B,
DNMBP, LSG1, NFKBIZ, SP110, ST3GAL5, MED20, FADS3, FAM149B1, MAP3K4, LRFN5, PDLIM7, IL4R, HMCES, TUT1, GXYLT1, YLPM1, PNLIPRP1, FFAR2, PSMD12, STK40, PUM3, CSRNP1, TRIM56, NOTUM, GABPB2,
SLC17A9, ENTPD6, TM4SF5, DGLUCY, UTP4, OSBPL6, CMSS1, COQ4, ZNF322, DMAP1, LDB2, PTGES3L, SPATA2L, ADCY6, RNF122, CHUK, SRRT, DDX39B, TRMT5, CYP4A22, MCCC1, APOBEC3B, WNT8A, ATXN1, PCNX1,
SLC9A4, HBS1L, PARD3B, NTSR1, EZH2, PGM2L1, ANO9, CCDC171, GEMIN8, POLDIP2, PCK2, HOXA7, RASSF2, MED30, ITGA2B, TEDC2, F10, FOSL1, SHISAL2B, TOPORS, KATNIP, FOXB1, SLC24A3, ELK1, SNRNP27,
NLE1, CNTNAP3, C1orf116, CCDC73, THAP2, BTN1A1, MRAS, KCNV2, JAZF1, BZW1, MBTPS2, DBNDD2, C1orf74, REPS2, C11orf86, BDKRB1, SFXN3, BNIP1, USH1C, RCVRN, OSCP1, PPM1G, TTC24, BCAT2, RBM10,
ZAR1, ADAD2, FOXD3, MCM5, G6PC2, TRIM3, ARGLU1, CERCAM, NRTN, ABHD11, PIGW, FAM90A1, HTRA4, FAM120B, HIF1A, SLC51B, R3HDM4, LRRC52, DONSON, PTPRG, NSF, AP5S1, EPHA5, TCF4, LRRC8B,
OVOS2P, KIF3A, BTLA, RYBP, SETD4, CRACR2B, NACC1, PIGA, ANKK1, SRSF2, CXCR5, SSU72, PGM2, DGKG, TIA1, GPR85, PDGFA, CMTM4, HIC1, ACER1, CCDC89, CYBA, ABCA6, RGS7BP, NCKAP1,
AKAP11, INTS13, LGR5, BPTF, OFD1, LARGE1, B3GNT4, CBFA2T2, MRPL37, PRKCE, MITD1, YIPF4, ICA1, SGIP1, FGF9, ADISSP, ACVR2A, CAMK2D, THAP1, FBXL4, NDUFC2, PLPBP, AGFG2, FOXO4, OCRL,
UBALD1, PRKRIP1, AGBL4, NMI, ADCYAP1R1, DHRS7, DYNC1LI1, BMP5, USP13, ORC1, LPAR2, RAC1, ZNF697, VMA22, ZDHHC13, DGKK, SLC16A14, AP2S1, SRPX, TBX3, IFT56, TMPRSS15, CKAP2, CEP72, PELI1,
SLC46A3, ZNF395, RSF1, BRPF3, CNEP1R1, DTD2, SERPINB4, ATP5F1A, DSTN, CTF1, FAM178B, XRCC2, DCBLD1, PCDHB16, NEO1, PM20D1, SULT1B1, FGF6, XKR8, TFDP2, SCNN1A, MARCHF4, UGT1A3, CRK, EMILIN2,
EXT2, MAP3K12, RTN4RL1, ACTR1B, CDKN2B, ADCY8, APBB1IP, SSBP2, KNG1, DCAF12L2, CD44, PTX3, GSPT2, MED29, NXNL1, GRM7, MCEMP1, MAML3, SMG6, MEP1B, SLC25A32, GATA3, ACTRT2, EFNA1, CER1,
PRKAR1A, ECD, TMEM255B, ZNF280B, SERTM1, CFAP418, COG3, SBDS, EPHA8, SEL1L, GTF2A2, SECTM1, ZFR2, PCTP, OCLN, CCDC146, CGNL1, PRCP, IFT172, DES, ADGRL2, TEAD2, APLN, TIMD4, NEK4,
ABRA, ELOVL4, CGRRF1, HAUS2, PPP4R2, SLC8A1, CCT2, USP1, SPATA2, NOC2L, DNAH5, FKBP3, RAI1, SUGP2, SLC25A35, BTBD9, MRPS21, SMPD4, MPL, AMZ2, OTUB2, SLC35E1, PYGO1, PRKD2, VSIG8,
RAD51AP1, RFC1, TMEM217, MRPS5, HAUS8, RABL3, CENATAC, MAS1, ZNF585A, CBLN3, CAP2, FGF12, FAM227B, ERP27, HMBS, DDX60, GPC6, ZC3H4, VPS26A, BIN3, SLAMF9, CPAP, ZNF717, HGS, GARS1,
TOGARAM2, LAP3, MYH3, TIMP2, TYW3, RUSF1, MAP4K1, ARHGEF5, MON1A, PHTF2, PEX26, MTMR10, PXN, SCN2A, PALMD, LIME1, XXYLT1, RGS18, PLCXD3, NOAZFP, COMMD3-BMI1, HNF4A, FOXN4, GDA, ZBTB22,
UBASH3A, ADGRL1, GNAI1, PPIB, CALML5, RNF185, KLF5, ABTB1, TBL1XR1, WDR13, SPDEF, VASH1, BBLN, ING4, RIMS1, ILK, HORMAD2, GATAD2B, SFRP1, PAK2, LY96, HSH2D, SIRT5, SPHKAP, ARF4,
PCDHGA11, DND1, SHH, NFKBID, REX1BD, NUTF2, MYO1G, PTPRK, JAML, COA5, SMAGP, ECI1, PER2, TIPE3, ANAPC7, BBOX1, NDUFV2, TWIST2, SOCS6, RFX7, MAPK3, IRF2BPL, PLSCR4, HEATR1, UBIAD1,
TNK1, SPAM1, ALKBH8, EDF1, CHGB, MZB1, ARID3A, ST6GALNAC1, SOBP, BCL2L2, RBPMS2, TBL1X, SERPINA5, SLC5A1, DSG1, R3HCC1L, KIF12, EXPH5, SCNN1B, MRGPRF, IAPP, ETV6, RASAL1, ARSB, GPR84,
TMEM256, EEIG1, LACTB, EPB42, TFAP2A, TMEM11, BROX, NAA20, TBCCD1, STRIP1, TGM4, SPAG11B, RIOK3, DTYMK, KNL1, LHPP, KLF14, ERLEC1, DGAT2, RBM39, SLC25A22, ERLIN2, MATK, MMRN2, SPRR1A,
CDH1, SETD7, VRK1, HSPB7, DVL1, ADCY9, BUB3, ADAP1, MEPCE, RHEBL1, DCAF10, PCLAF, PSMB10, LRRC73, PFKFB4, F3, APLNR, INPP5E, DHX30, ZMPSTE24, AADAC, GPX6, PRPF39, YME1L1, CARD11,
BSPRY, SYNGR2, CD226, CCDC39, SYT13, KCNMB1, CLSPN, OTOL1, ENOX2, TEX13A, RBM45, NECTIN1, CTPS2, TXLNB, GRM8, PYGB, CNTROB, DBP, CENPE, RPL3L, AFG1L, BIRC5, GP1BA, ADGRA3, MYOD1,
TTPAL, FLVCR1, ACBD6, RUBCN, TOX4, SIGLEC10, S100A9, NUF2, TOPBP1, LIX1, DAP, ZNF24, SLC11A1, CDON, PSMD10, CNOT2, AP3M2, TAF7L, CXCL10, TMEM138, KIF21B, CINP, SHARPIN, SMTN, DPCD,
PPP1R9B, CFAP119, MPP2, MAD2L2, HSPA1L, EDAR, RIPOR2, LINS1, JPT1, NPPC, LPP, STAG1, SACK1A, C2orf42, BDKRB2, NAA60, TMEM54, BTAF1, TMEM37, MPDU1, HERC4, GINS3, SLC22A14, LYSMD4, TJP2,
ATG7, C5, TOE1, BCL9L, CCN3, RTEL1, SLC27A3, SDF2L1, ATP5MF-PTCD1, SLC35A4, GRIN3B, CFAP157, EPHB2, POLD4, SYT17, ZDHHC4, RCHY1, TPPP, RNPS1, WDR36, SPRY4, BFAR, RNF38, MID1IP1, GNAO1,
GDF10, RBM4B, BORCS7, HAND1, EGFL7, YBX2, GTF2H4, QPCT, MUS81, PHF21A, RCOR1, DTX1, FH, CLCA1, CETN2, INHBE, HESX1, CHRNB2, CLDN9, LRFN4, NIBAN1, SLC10A7, KAT14, KCTD6, MARCKSL1,
CPE, NCKAP5, TMEM14C, CXCR2, REEP6, MS4A13, SPOUT1, HSPB6, CLHC1, PTN, ENDOV, RPP14, GMEB1, ZDHHC7, BTBD7, FASTKD5, NANOS2, NPBWR1, CHST7, KCNK10, GATA4, MLYCD, STAB2, PSME3, ARHGAP32,
NCSTN, POMK, MELTF, C1orf210, BMP4, ASPN, OXGR1, RBPJL, HSD17B13, MTMR1, CLK4, NUP88, SSX2IP, ATP5F1D, SLC68A1, ITIH1, SLC7A6OS, LRRC18, ZBTB26, LAMTOR1, SUGCT, NDUFV3, IGF2R, TNNT3, CD34,
RPA2, KLHDC8B, CRH, GPR160, GAB3, LZTS1, CUL9, EAF2, NICN1, LRRN4, GINS4, APOA4, PGM5, CLEC11A, RCC2, GPBAR1, GFPT2, FNDC10, TNFRSF12A, RNF138, LIFR, ECHDC1, FBXO31, ANGPTL7, CHRM4,
SORCS2, PDCL3, RBM12B, IFT22, CRP, HES5, PDZD11, VKORC1, SGK2, PPARG, CNRIP1, SSBP1, CAMK2A, TIMM8B, CCNB3, SP2, CSNK1G2, ADGRA1, ZDHHC21, COX6B2, ACOT9, NOP16, SLC25A16, RNF144A, ALLC,
CCN5, AHSG, SPRY1, WDR43, TAMM41, CDC34, ZHX2, BCL2L10, UCP1, CELF3, CHCHD6, FGD3, NLGN2, SERPINB2, TFAP2D, MED12, LRRC42, ALS2, SLC19A1, INSM1, LMBR1L, TMEM121B, SAR1A, OR52J3, SPEG,
PMM1, MANSC4, C6orf141, CNOT1, MIXL1, WT1, TEK, DSC1, KLHL14, KMO, CD4, SLC35C1, MTCH1, HABP2, RNF40, RAB27B, ACVR1, SNAI3, SLC6A17, PNPLA2, SIGLEC1, TMEFF1, LAMA3, TUT7, DCPH1,
CLTA, RUBCNL, METTL25B, WDR77, SPMIP8, LGALS9B, PSMD4, CABCOCO1, RPL35, UNC45A, CHGA, ARTN, KMT5C, IQCC, APOA2, HYAL2, NOS3, LOC728637, TVP23B, KIFC1, DNAAF6, FAHD1, CHRNA7, PDAP1, BCS1L,
TMT1B, CUX2, JADE1, FBXO2, CHEK1, SETD2, C15orf61, CXCL13, PATL1, RGSL1, LRRC66, ELK4, ANKZF1, IP6K3, PRR12, METTL6, NOL10, ZC3H12B, MACROD2, IPO9, FMOD, SEMA3C, GADD45G, TMEM154, ZBTB35,
MYB, MRPL55, CCDC169, UPP2, MYO9B, CHMP1A, IGSF6, KRAS, PRKCI, AGO1, IPO13, BDH2, C1orf115, TSPAN13, GSTM5, PUDP, ATG14, BMP15, NUCB2, CDC73, EVA1C, TAF3, FBXO46, POGLUT1, NFIX,
P4HB, UBXN11, GP9, LRRC56, GARIN1B, CCDC9B, BTG2, NANP, KLHDC2, GTSE1, PELI3, CRLS1, SMG5, CORO2A, IFIT1B, CHSY3, WFDC1, SLC7A8, CDH26, CKAP4, PLEKHB2, OGFOD1, DMRT1, BUD13, HMOX2,
ZCCHC3, PRICKLE3, LRTM1, LRRC39, MRPS23, ADCY5, MTM1, SOX2, SPATS2, KCNG1, HERC2, UNC119, HAL, AARSD1, IRX6, RPL27A, RHOBTB1, AUNIP, MPZL1, UGT2B17, EPHB4, LIPN, TRIB2, RBP3, SEC24C,
DMC1, PDE9A, GPR68, ACER3, SRBD1, FMO4, POLE3, PSAP, CPEB1, LAMB2, ALDH6A1, EYA1, SLC30A1, TBC1D25, ZGRF1, KCNK13, MND1, FBXL18, MKRN1, MEF2B, CHRNA5, RBM22, CBLN4, ATAD1, PLAAT3,
RELN, TPR, CD38, ZNF280C, LYSET, WWTR1, ZNF212, ZNF316, CD300LB, IGF2BP1, INTS7, NOTCH4, RNASE4, CIAPIN1, SAV1, MGST2, CNGA4, SERP1, SAXO5, RPGRIP1, GSTM4, BCKDK, XRCC3, ABLIM2, NUFIP1,
NAA16, HAUS4, ERP44, SLC22A24, EGFR, GKN1, SEH1L, TNRC6C, TPST2, GHDC, KCNF1, NT5DC2, LYG2, DCBLD2, PRKG2, GPC4, PSMG3, KRT40
